# Mental retardation unusual facies

Organism: Homo sapiens
Source: Enrichr library Rare Diseases AutoRIF ARCHS4 Predictions
Set type: genes associated with a disease
Resource: https://amp.pharm.mssm.edu/geneshot/

Genes (200):
GBF1 CIC ARID1A CHD4 ANKRD17 GTF2I POM121 GANAB KDM3B TRIP12 PRRC2B CLTC RAI1 UBP1 SPEN ANKRD52 MED13 UGGT1 SMG7 MACF1 SP1 HIRA KMT2A KHNYN DIAPH1
BAZ2A PHF2 TLN1 DDX42 NUP153 AFF4 FAM168B TASOR2 YLPM1 ZC3H11A RCOR1 NR2C2 HECTD4 ARHGEF11 PCNX1 MYO9B ABCC1 DENND5A CBL PLCG1 ABL1 NOP9 USP24 DYNC1H1 STRN
SFPQ MPRIP UBE3C NCOR2 SUPT6H ZSWIM8 CPSF7 ZDHHC5 RAPGEF1 SKI ARHGAP35 BLTP1 EP300 ILF3 BRD2 ZNF592 TCF20 HDLBP SMG5 USP34 MTOR KIF5B DVL3 USP7 SF1
ACIN1 PIP5K1A PHRF1 SETD1B WDFY3 VPS13D MED13L HERC1 AHNAK ZNF609 ZFP91 GATAD2A NOTCH2 NUP98 CDC42BPB HECTD1 DDX17 IPO7 CKAP5 SLK UBR5 TAOK2 PRR12 AHCTF1 MKI67
WNK1 CNOT1 AKT1 INPPL1 NIN MYCBP2 GPR107 ATP11B INCENP RALGAPB HNRNPU MARF1 NFAT5 UPF1 UBTF PRPF8 ZMIZ1 SEPTIN9 NUFIP2 PTPN11 PBX2 HNRNPUL1 TNKS2 GCN1 IGF2R
SBF1 KAT6A CMTR1 CHD3 SRRM2 LMNB1 SMCR8 SNRNP200 PRKDC PATL1 NSD1 LARP1 BLTP2 SPTBN1 DIDO1 TRIO ATXN1L EP400 UTRN MCM3AP CREBBP KPNB1 SRCAP PICALM MAML1
TGOLN2 TATDN2 EIF3A NUMA1 ERBIN RAD23B TET3 TMEM131 WDR82 ARFGEF2 ATXN2L HCFC1 RANBP2 ASXL1 KMT2B HTT ADAR FAM120A ICE1 AKAP13 KDM5C GTF3C1 WDR26 RBM33 HUWE1
TRRAP KDM2A PRRC2A ESYT2 POLR2A RNF213 RNF169 BIRC6 BCL9L MYH9 ZC3H7B SMG1 SETD2 ARHGEF2 FLNA CABIN1 EIF4G1 MTCL2 ACTR2 UBQLN1 GNB1 TRAPPC10 SEC16A DHX38 UBR4
